Organism: Arabidopsis thaliana
Source: Gene Ontology annotations
Aspect: molecular function
Evidence codes: IMP mutant phenotype

Genes annotated directly (1):
- CYP708A2 (cytochrome P450, family 708, subfamily A, polypeptide 2): enables, IMP PMID:18356490

GO term: thalianol hydroxylase activity
Catalysis of the reaction: a thalianol = a thalian-diol. This reaction is the addition of a hydroxyl group to thalianol ((13R,14R,17E)-podioda-8,17,21-trien-3beta-ol) to create a thalian-diol ((13R,14R,17E)-podioda-8,17,21-trien-3beta,X-diol), where the hydroxyl group may be attached at one of several different available carbons in ring B or C of thalianol, indicated by the X.
Identifier: GO:0080014
Parent terms: is a oxidoreductase activity, acting on paired donors, with incorporation or reduction of molecular oxygen, reduced flavin or flavoprotein as one donor, and incorporation of one atom of oxygen
